regulation of hippo signaling (GO:0035330)
Mus musculus, miEAA, GO Annotations indirect mature

microRNAs (26):
- mmu-let-7a-5p
- mmu-miR-98-5p
- mmu-let-7f-5p
- mmu-miR-138-5p
- mmu-miR-741-3p
- mmu-miR-1961
- mmu-miR-882
- mmu-miR-185-5p
- mmu-let-7c-5p
- mmu-miR-3072-3p
- mmu-miR-344d-3p
- mmu-miR-3473c
- mmu-miR-1894-5p
- mmu-let-7g-5p
- mmu-let-7i-5p
- mmu-miR-1943-5p
- mmu-miR-129-5p
- mmu-let-7e-5p
- mmu-miR-3473a
- mmu-let-7b-5p
- mmu-miR-410-3p
- mmu-miR-344e-3p
- mmu-miR-202-3p
- mmu-miR-1199-5p
- mmu-miR-362-5p
- mmu-let-7d-5p
